Organism: Homo sapiens
Source: MSigDB 2026.2.Hs, GO biological process

Members (27):
TRAPPC3, TRAPPC5, TFG, CUL3, TRAPPC4, TRAPPC2, SAR1B, PPP6C, TRAPPC11, KLHL12, TRAPPC6A, TRAPPC2L, TRAPPC2B, LRRK2, MIA3, PREB, TMED10, PDCD6, TRAPPC8, TRAPPC12, MAPK15, SEC16A, TRAPPC1, SAR1A, CSNK1D,
TMED2, PEF1

Gene set: GOBP_COPII_VESICLE_COAT_ASSEMBLY
COPII vesicle coat assembly
Exact source: GO:0048208
